# Natural killer cell, Undefined

Organism: Homo sapiens
Source: CellMarker 2.0
Tissue: Undefined
Condition: normal

Marker genes (94):
- B3GAT1 (beta-1,3-glucuronyltransferase 1): reported as CD57; company (PMID )
- BAAT (bile acid-CoA:amino acid N-acyltransferase): reported as BAT; company (PMID )
- C receptor: company (PMID )
- CC receptor: company (PMID )
- CCR4 (C-C motif chemokine receptor 4): reported as CD194; company (PMID )
- CCR6 (C-C motif chemokine receptor 6): reported as CD196; company (PMID )
- CD158: company (PMID )
- CD160 (CD160 molecule): company (PMID )
- CD2 (CD2 molecule): review (PMID 32974937)
- CD226 (CD226 molecule): company (PMID )
- CD244 (CD244 molecule): reported as 2B4; company (PMID )
- CD27 (CD27 molecule): company (PMID ); experiment (PMID 35091454)
- CD3: company (PMID )
- CD34 (CD34 molecule): company (PMID )
- CD38 (CD38 molecule): company (PMID )
- CD3D (CD3 delta subunit of T-cell receptor complex): experiment (PMID 31209336)
- CD4 (CD4 molecule): company (PMID )
- CD44 (CD44 molecule (IN blood group)): experiment (PMID 35314434)
- CD45RA: company (PMID )
- CD68 (CD68 molecule): company (PMID )
- CD69 (CD69 molecule): company (PMID ); experiment (PMID 35314434)
- CD7 (CD7 molecule): company (PMID ); review (PMID 33106757)
- CD81 (CD81 molecule): company (PMID )
- CD8A (CD8 subunit alpha): reported as CD8; company (PMID ); experiment (PMID 33795515)
- CXC chemokine receptor: company (PMID )
- CXCR3 (C-X-C motif chemokine receptor 3): reported as CD183; company (PMID )
- Dipeptidyl peptidase 4: experiment (PMID 1980623)
- DPIV: company (PMID )
- EOMES (eomesodermin): company (PMID )
- FASLG (Fas ligand): reported as CD178; company (PMID )
- FCGR2A (Fc gamma receptor IIa): reported as CD32; company (PMID )
- FCGR3A (Fc gamma receptor IIIa): reported as CD16; company (PMID )
- FcgRII: company (PMID )
- FLT3 (fms related receptor tyrosine kinase 3): company (PMID )
- GATA3 (GATA binding protein 3): company (PMID )
- GEM (GTP binding protein overexpressed in skeletal muscle): reported as KIR; company (PMID )
- GNLY (granulysin): experiment (PMID 34587478)
- Granzyme A: company (PMID )
- Granzyme B: company (PMID )
- GZMB (granzyme B): experiment (PMID 32079690, 33068522); review (PMID 33106757)
- H25: company (PMID )
- ID2 (inhibitor of DNA binding 2): company (PMID )
- IFNG (interferon gamma): experiment (PMID 32079690)
- IL-12: company (PMID )
- IL-21R: company (PMID )
- IL12RB1 (interleukin 12 receptor subunit beta 1): reported as CD212; company (PMID )
- IL15 (interleukin 15): reported as IL-15; company (PMID )
- IL17RA (interleukin 17 receptor A): reported as CD217; company (PMID )
- IL18 (interleukin 18): reported as IL-18; company (PMID )
- IL18R1 (interleukin 18 receptor 1): reported as CD218a; company (PMID )
- IL2 (interleukin 2): reported as IL-2; company (PMID )
- IL2RB (interleukin 2 receptor subunit beta): reported as CD122; company (PMID )
- IL7R (interleukin 7 receptor): reported as CD127; company (PMID )
- ITGA2 (integrin subunit alpha 2): company (PMID )
- ITGA4 (integrin subunit alpha 4): company (PMID )
- ITGAE (integrin subunit alpha E): reported as CD103; company (PMID )
- ITGAM (integrin subunit alpha M): company (PMID ); experiment (PMID 35091454)
- ITGAX (integrin subunit alpha X): company (PMID )
- Ki67: experiment (PMID 35314434)
- KIT (KIT proto-oncogene, receptor tyrosine kinase): reported as CD117; company (PMID )
- KLRB1 (killer cell lectin like receptor B1): reported as CD161; company (PMID )
- KLRC1 (killer cell lectin like receptor C1): company (PMID )
- KLRD1 (killer cell lectin like receptor D1): reported as CD94; company (PMID )
- KLRF1 (killer cell lectin like receptor F1): reported as NKp80; company (PMID )
- KLRG1 (killer cell lectin like receptor G1): company (PMID ); experiment (PMID 32079690)
- KLRK1 (killer cell lectin like receptor K1): reported as CD314, NKG2D; company (PMID ); experiment (PMID 35314434)
- LAMP1 (lysosome associated membrane protein 1): reported as CD107a; company (PMID )
- LY9 (lymphocyte antigen 9): reported as CD229; company (PMID )
- MME (membrane metalloendopeptidase): reported as CD10; company (PMID )
- Natural cytotoxicity receptors: company (PMID )
- NCAM1 (neural cell adhesion molecule 1): reported as CD56; company (PMID )
- NCR1 (natural cytotoxicity triggering receptor 1): company (PMID )
- NCR2 (natural cytotoxicity triggering receptor 2): reported as CD336; company (PMID )
- NCR3 (natural cytotoxicity triggering receptor 3): reported as CD337; company (PMID )
- NFIL3 (nuclear factor, interleukin 3 regulated): reported as E4BP4; company (PMID )
- NKG7 (natural killer cell granule protein 7): experiment (PMID 32405063, 34587478)
- NKH1: company (PMID )
- PRE: experiment (PMID 32079690)
- PRF1 (perforin 1): experiment (PMID 33068522)
- PTPRC (protein tyrosine phosphatase receptor type C): reported as CD45; company (PMID ); experiment (PMID 31209336)
- ROR gamma T: company (PMID )
- RUNX1 (RUNX family transcription factor 1): company (PMID )
- SELL (selectin L): reported as CD62L; company (PMID )
- SIGLEC7 (sialic acid binding Ig like lectin 7): reported as CD328; company (PMID )
- SLAMF6 (SLAM family member 6): reported as Ly108; company (PMID )
- SLAMF7 (SLAM family member 7): reported as CD319; company (PMID )
- SPN (sialophorin): reported as CD43; company (PMID )
- ST2 (suppression of tumorigenicity 2): company (PMID )
- TBX21 (T-box transcription factor 21): reported as T-bet; company (PMID )
- TIGIT (T cell immunoreceptor with Ig and ITIM domains): company (PMID )
- TOX (thymocyte selection associated high mobility group box): company (PMID )
- TYROBP (transmembrane immune signaling adaptor TYROBP): experiment (PMID 34587478)
- Valpha24-Jalpha18 TCR: company (PMID )
- ZAP70 (zeta chain of T cell receptor associated protein kinase 70): company (PMID )

Cell Ontology: CL:0000623
Papers: [Study of dipeptidyl peptidase IV as a surface marker of human natural killer cells]. Biulleten' eksperimental'noi biologii i meditsiny 1990 (PMID 1980623) | A cellular census of human lungs identifies novel cell states in health and in asthma. Nature medicine 2019 (PMID 31209336) | Immune cell constitution in the tumor microenvironment predicts the outcome in diffuse large B-cell lymphoma. Haematologica 2020 (PMID 32079690) | High systemic and tumor-associated IL-8 correlates with reduced clinical benefit of PD-L1 blockade. Nature medicine 2020 (PMID 32405063) | Open conformation of tetraspanins shapes interaction partner networks on cell membranes. The EMBO journal 2020 (PMID 32974937) | A Highly Scalable Method for Joint Whole-Genome Sequencing and Gene-Expression Profiling of Single cell. Molecular cell 2020 (PMID 33068522) | Probing infectious disease by single-cell RNA sequencing: Progresses and perspectives. Computational and structural biotechnology journal 2020 (PMID 33106757) | Deep generative selection models of T and B cell receptor repertoires with soNNia. Proceedings of the National Academy of Sciences of the United States of America 2021 (PMID 33795515)
